Noonan syndrome 6
Homo sapiens, GenCC gene-disease validity submissions

Identifier: MONDO:0013186

Genes (1):
- NRAS (NRAS proto-oncogene, GTPase): strong (autosomal dominant, Genomics England PanelApp) PMID:19775298 PMID:19966803; strong (autosomal dominant, Labcorp Genetics (formerly Invitae)) PMID:19966803; definitive (autosomal dominant, G2P) PMID:19966803; strong (autosomal dominant, PanelApp Australia) PMID:19966803 PMID:26467218
